Gene set: Lymph_Node-hematopoietic stem cell
Species: Homo sapiens
Database: Harmonizome dataset Tabula Sapiens Gene-Cell Associations
Description: hematopoietic stem cell from lymph node associated with CL_0000037 (Tabula Sapiens)
Set type: cell type
Association: gene-cell type associations by differential expression of gene across cell types
Measurement: gene expression by RNA-seq

Genes (100):
- NPTX1 (neuronal pentraxin 1)
- S100B (S100 calcium binding protein B)
- LINGO4 (leucine rich repeat and Ig domain containing 4)
- AIRE (autoimmune regulator)
- SYT2 (synaptotagmin 2)
- DPPA4 (developmental pluripotency associated 4)
- IDO2 (indoleamine 2,3-dioxygenase 2)
- KCNE5 (potassium voltage-gated channel subfamily E regulatory subunit 5)
- IL4I1 (interleukin 4 induced 1)
- RUNX2 (RUNX family transcription factor 2)
- CYP26C1 (cytochrome P450 family 26 subfamily C member 1)
- MLC1 (modulator of VRAC current 1)
- ACY3 (aminoacylase 3)
- XKR4 (XK related 4)
- SMTNL1 (smoothelin like 1)
- IDO1 (indoleamine 2,3-dioxygenase 1)
- ATP10A (ATPase phospholipid transporting 10A (putative))
- IL17F (interleukin 17F)
- PLD4 (phospholipase D family member 4)
- SPINK2 (serine peptidase inhibitor Kazal type 2)
- FLT3 (fms related receptor tyrosine kinase 3)
- CCL17 (C-C motif chemokine ligand 17)
- KCNK17 (potassium two pore domain channel subfamily K member 17)
- EBI3 (Epstein-Barr virus induced 3)
- TTN (titin)
- PRPS2 (phosphoribosyl pyrophosphate synthetase 2)
- SOX4 (SRY-box transcription factor 4)
- NREP (neuronal regeneration related protein)
- ABCA3 (ATP binding cassette subfamily A member 3)
- HACD1 (3-hydroxyacyl-CoA dehydratase 1)
- MMP11 (matrix metallopeptidase 11)
- LAMP3 (lysosome associated membrane protein 3)
- NAPSA (napsin A aspartic peptidase)
- GHRL (ghrelin and obestatin prepropeptide)
- SPIB (Spi-B transcription factor)
- FITM1 (fat storage inducing transmembrane protein 1)
- EHHADH (enoyl-CoA hydratase and 3-hydroxyacyl CoA dehydrogenase)
- EEF1A2 (eukaryotic translation elongation factor 1 alpha 2)
- PDE6A (phosphodiesterase 6A)
- KHK (ketohexokinase)
- FXYD2 (FXYD domain containing ion transport regulator 2)
- CUBN (cubilin)
- ASB2 (ankyrin repeat and SOCS box containing 2)
- SLC8A1 (solute carrier family 8 member A1)
- CSTB (cystatin B)
- FBN2 (fibrillin 2)
- TNNT2 (troponin T2, cardiac type)
- RAB11FIP3 (RAB11 family interacting protein 3)
- PYGM (glycogen phosphorylase, muscle associated)
- ALPK2 (alpha kinase 2)
- GATM (glycine amidinotransferase)
- PDZK1 (PDZ domain containing 1)
- ILDR2 (immunoglobulin like domain containing receptor 2)
- PRDM16 (PR/SET domain 16)
- SFTPD (surfactant protein D)
- APOA1 (apolipoprotein A1)
- WNT5B (Wnt family member 5B)
- PBLD (phenazine biosynthesis like protein domain containing)
- NAV1 (neuron navigator 1)
- APOC1 (apolipoprotein C1)
- RORC (RAR related orphan receptor C)
- LAPTM4B (lysosomal protein transmembrane 4 beta)
- SLC25A4 (solute carrier family 25 member 4)
- CNFN (cornifelin)
- MLLT11 (MLLT11 transcription factor 7 cofactor)
- FSD1 (fibronectin type III and SPRY domain containing 1)
- KIF26B (kinesin family member 26B)
- CRYZ (crystallin zeta)
- DNMT3B (DNA methyltransferase 3 beta)
- TNFSF4 (TNF superfamily member 4)
- PFKP (phosphofructokinase, platelet)
- AKR1B1 (aldo-keto reductase family 1 member B)
- KIT (KIT proto-oncogene, receptor tyrosine kinase)
- RELN (reelin)
- GSTM3 (glutathione S-transferase mu 3)
- MYBPC3 (myosin binding protein C3)
- ABCG2 (ATP binding cassette subfamily G member 2 (JR blood group))
- EMC10 (ER membrane protein complex subunit 10)
- DOK4 (docking protein 4)
- RASGRF1 (Ras protein specific guanine nucleotide releasing factor 1)
- ALDH1B1 (aldehyde dehydrogenase 1 family member B1)
- CSTA (cystatin A)
- LPCAT1 (lysophosphatidylcholine acyltransferase 1)
- CLIC3 (CLIC family member 3)
- KRT81 (keratin 81)
- PRSS3 (serine protease 3)
- PPP1R12B (protein phosphatase 1 regulatory subunit 12B)
- LRRK2 (leucine rich repeat kinase 2)
- RBFOX3 (RNA binding fox-1 homolog 3)
- SLC12A5 (solute carrier family 12 member 5)
- NRXN1 (neurexin 1)
- PKP2 (plakophilin 2)
- SMIM24 (small integral membrane protein 24)
- CRYL1 (crystallin lambda 1)
- SLC45A3 (solute carrier family 45 member 3)
- SLC16A4 (solute carrier family 16 member 4)
- RND2 (Rho family GTPase 2)
- SDK2 (sidekick cell adhesion molecule 2)
- ISYNA1 (inositol-3-phosphate synthase 1)
- CCDC28B (coiled-coil domain containing 28B)
